Organism: Saccharomyces cerevisiae S288C
Source: Gene Ontology annotations
Aspect: cellular component
Evidence codes: IBA biological aspect of ancestor; IDA direct assay

Genes annotated directly (3):
- CNM67 (Cnm67p): located in, IDA PMID:9585415
- NUD1 (Nud1p): is active in, IBA | located in, IDA PMID:9585415
- SPC72 (gamma-tubulin complex subunit SPC72): located in, IDA PMID:9585415

GO term: outer plaque of mitotic spindle pole body
One of three laminate structures that form the mitotic spindle pole body; the outer plaque is in the cytoplasm.
Identifier: GO:0061499
Parent terms: is a outer plaque of spindle pole body; part of mitotic spindle pole body
